# apical protein localization (GO:0045176)

Organism: Caenorhabditis elegans
Source: WormEnrichr library GO Biological Process AutoRIF
Set type: genes linked to the term through PubMed papers that mention both

Genes (60):
act-5, ajm-1, alx-1, anc-1, atn-1, cct-5, cct-7, cdc-42, che-14, cnb-1, crp-1, deb-1, dlg-1, dli-1, dsh-2, dyn-1, egl-15, egl-26, erm-1, exc-4, gsk-3, hal-3, hmp-1, hsf-1, ifb-2,
ifc-2, ifo-1, insc-1, let-23, let-413, let-653, lig-4, lin-10, lin-12, lov-1, mlt-2, mlt-3, mlt-4, mtd-1, mua-6, nekl-2, nekl-3, nhx-2, osm-5, pbo-1, pbo-4, pkc-3, pmk-1, rho-1, rpm-1,
sid-3, spd-2, trx-3, unc-84, vab-9, vang-1, wts-1, wwp-1, xbx-1, zyx-1
